chromatin insulator sequence binding
Mus musculus, Gene Ontology annotations

Binding to a chromatin insulator sequence, a DNA sequence that prevents enhancer-mediated activation or repression of transcription.

Identifier: GO:0043035
Parent terms: is a chromatin DNA binding
Aspect: molecular function
Evidence codes: IEA electronic annotation; ISO sequence orthology

Genes annotated directly (1):
- Ctcf (CCCTC-binding factor): enables, IEA; ISO
